GO term: 3-demethylubiquinone 3-O-methyltransferase activity
Species: Arabidopsis thaliana
Database: Gene Ontology annotations
Description: Catalysis of the reaction: a 3-demethylubiquinone + S-adenosyl-L-methionine = a ubiquinone + S-adenosyl-L-homocysteine.
Identifier: GO:0120537
Parent terms: is a O-methyltransferase activity; is a S-adenosylmethionine-dependent methyltransferase activity
Aspect: molecular function
Evidence codes: IEA electronic annotation

Genes annotated directly (1):
- COQ3 (coenzyme Q 3): enables, IEA
